# RBM38

Organism: Homo sapiens
Source: miEAA, miRTarBase mature

microRNAs (61):
hsa-miR-185-5p, hsa-miR-4276, hsa-miR-485-5p, hsa-miR-4644, hsa-miR-4659a-5p, hsa-miR-4306, hsa-miR-6884-5p, hsa-miR-1827, hsa-miR-4254, hsa-miR-4743-5p, hsa-miR-6834-5p, hsa-miR-4801, hsa-miR-4293, hsa-miR-4735-3p, hsa-miR-4510, hsa-miR-6817-5p, hsa-miR-18b-5p, hsa-miR-504-3p, hsa-miR-6750-5p, hsa-miR-6129, hsa-miR-3978, hsa-miR-19a-3p, hsa-miR-18a-5p, hsa-miR-320a-3p, hsa-miR-4708-3p,
hsa-miR-148b-3p, hsa-miR-574-5p, hsa-miR-210-5p, hsa-miR-619-3p, hsa-miR-3126-5p, hsa-miR-544b, hsa-miR-6133, hsa-miR-6130, hsa-miR-4722-5p, hsa-miR-6770-5p, hsa-miR-148a-3p, hsa-miR-7847-3p, hsa-miR-5681a, hsa-miR-3650, hsa-miR-6875-5p, hsa-miR-4428, hsa-miR-3911, hsa-miR-5192, hsa-miR-6893-5p, hsa-miR-6822-5p, hsa-miR-6808-5p, hsa-miR-122-5p, hsa-miR-4434, hsa-miR-4659b-5p, hsa-miR-4731-3p,
hsa-miR-31-3p, hsa-miR-4769-3p, hsa-miR-490-3p, hsa-miR-875-3p, hsa-miR-6127, hsa-miR-152-3p, hsa-miR-19b-3p, hsa-miR-5703, hsa-miR-4768-3p, hsa-miR-940, hsa-miR-4516
